Organism: Homo sapiens
Source: KEA3, STRING library
Content: functional partners from STRING

Associated proteins (1178):
A1BG-AS1, AANAT, ABL1, ABL2, ABRA, ABTB1, ACACA, ACACB, ACSL3, ACSL4, ACTL7A, ACTL7B, ACTRT2, ACVR1, ACVR1B, ACVR1C, ACVR2A, ACVR2B, ACVRL1, ADAM18, ADCY10, ADK, AHI1, AIF1, AIF1L,
AK2, AK3, AK4, AK7, AK8, AK9, AKAP3, AKT1, AKT2, AKT3, AKTIP, ALK, AMBRA1, AMHR2, AMN1, ANK1, ANK2, ANK3, ANKAR, ANKDD1A, ANKDD1B, ANKEF1, ANKFY1, ANKHD1, ANKK1,
ANKLE1, ANKMY2, ANKRA2, ANKRD1, ANKRD10, ANKRD16, ANKRD17, ANKRD18A, ANKRD18B, ANKRD2, ANKRD20A1, ANKRD20A2P, ANKRD20A3P, ANKRD20A4P, ANKRD22, ANKRD23, ANKRD24, ANKRD26, ANKRD27, ANKRD28, ANKRD29, ANKRD30A, ANKRD30B, ANKRD30BL, ANKRD35,
ANKRD36, ANKRD36B, ANKRD36C, ANKRD37, ANKRD39, ANKRD42, ANKRD44, ANKRD46, ANKRD49, ANKRD50, ANKRD52, ANKRD53, ANKRD54, ANKRD55, ANKRD6, ANKRD60, ANKRD61, ANKRD62, ANKRD63, ANKRD65, ANKRD66, ANKRD7, ANKRD9, ANKS1A, ANKS1B,
ANKS3, ANKS4B, ANKS6, ARAF, ARF1, ARF3, ARF4, ARF5, ARF6, ARHGAP10, ARHGAP26, ARHGAP42, ARL1, ARL10, ARL11, ARL13B, ARL14, ARL15, ARL16, ARL17A, ARL17B, ARL3, ARL4A, ARL4C, ARL4D,
ARL5A, ARL5B, ARL5C, ARL6, ARL8A, ARL8B, ARL9, ARMC3, ARRDC1, ARRDC2, ARRDC3, ARRDC4, ARRDC5, ASB1, ASB10, ASB11, ASB12, ASB13, ASB14, ASB15, ASB16, ASB18, ASB2, ASB3, ASB4,
ASB5, ASB6, ASB7, ASB8, ASB9, ASZ1, ATG4A, ATG4B, ATG4C, ATG4D, ATP10A, ATP10B, ATP10D, ATP11A, ATP11B, ATP11C, ATP2A1, ATP2A2, ATP2A3, ATP2C1, ATP2C2, ATP6V1A, ATP8A1, ATP8A2, ATP8B1,
ATP8B2, ATP8B3, ATP8B4, ATR, AURKA, AURKB, AURKC, AXL, BARD1, BCL3, BIRC6, BLK, BLOC1S6, BMPR1A, BMPR1B, BMPR2, BMX, BOLA2, BOLA2B, BOLL, BRAF, BRSK1, BRSK2, BTK, C1D,
CAB39, CAB39L, CABP1, CABP2, CABP4, CABP5, CABP7, CABYR, CALB1, CALB2, CALM1, CALM2, CALM3, CALML3, CALML4, CALML5, CALML6, CALN1, CAMK1, CAMK1D, CAMK1G, CAMK4, CAMKK1, CAMKK2, CAPZA3,
CASKIN1, CASKIN2, CAT, CATIP, CATSPER1, CCDC144A, CCDC170, CCDC63, CCDC88C, CCNA1, CCNA2, CCNB1, CCNB2, CCNB3, CCNC, CCNE1, CCNE2, CCNF, CCNG1, CCNG2, CCNI, CCNI2, CCNJL, CCNO, CCNP,
CDC14A, CDC14B, CDC25A, CDC25B, CDC25C, CDC42, CDC42BPA, CDC42BPB, CDC42BPG, CDC7, CDK1, CDK10, CDK12, CDK13, CDK14, CDK15, CDK16, CDK17, CDK18, CDK2, CDK20, CDK3, CDK4, CDK5, CDK6,
CDK7, CDK9, CDKL1, CDKL2, CDKL4, CDKN2A, CDKN2B, CDKN2C, CDKN2D, CDKN3, CEP78, CEP97, CETN1, CETN2, CETN3, CFAP299, CFAP410, CFAP52, CHEK1, CHEK2, CHP1, CHP2, CHRAC1, CHUK, CIB1,
CIB2, CIB3, CIB4, CIMAP1A, CIMIP2B, CIRBP, CIT, CLXN, CNBD2, CNPY4, CNTRL, CPLANE2, CRISP1, CRISP2, CROCC, CSK, CSNK1D, CSNK2A1, CSNK2A2, CSNK2A3, CSNK2B, CTTNBP2, CUL2, CUL9, CYCS,
DAPK2, DAPK3, DAZL, DCAF11, DCP1A, DCST1, DICER1, DIRAS1, DIRAS2, DIRAS3, DLD, DMPK, DNAAF1, DNAAF11, DNAAF6, DNAI3, DNAJA1, DNAJA2, DNAJA3, DNAJA4, DNAJC10, DNAJC27, DNAJC6, DNAL1, DPEP3,
DRC3, DRC4, DRC7, DRC8, DROSHA, DSTYK, DUSP1, DUSP10, DUSP12, DUSP13B, DUSP14, DUSP15, DUSP16, DUSP18, DUSP19, DUSP2, DUSP21, DUSP22, DUSP23, DUSP26, DUSP28, DUSP29, DUSP3, DUSP4, DUSP5,
DUSP6, DUSP7, DUSP8, DUSP9, EDF1, EEF2, EFCAB11, EFCAB13, EFCAB3, EFCAB6, EFCAB7, EFCAB9, EFHB, EFL1, EIF2AK1, EIF2AK4, EIF3E, EIF4B, EIF4H, EIPR1, EMC1, ENKUR, EP300, EPHA1, EPHA10,
EPHA2, EPHA3, EPHA4, EPHA5, EPHA6, EPHA7, EPHA8, EPHB1, EPHB2, EPHB3, EPHB4, EPHB6, EPM2A, ERAS, ERN1, ERN2, ESPL1, ESPN, ESPNL, EXOC6, EXOC6B, EXOC7, FAM229B, FANK1, FAU,
FBXL12, FBXL13, FBXL14, FBXL15, FBXL16, FBXL17, FBXL19, FBXL22, FBXL3, FBXL4, FBXL6, FBXL7, FBXL9P, FBXO39, FBXO42, FEM1A, FEM1B, FEM1C, FER, FES, FGR, FKBP10, FKBP6, FLCN, FOXA1,
FOXA2, FOXA3, FRK, FSIP2, FTMT, FYN, G6PD, GABPB1, GABPB2, GAK, GALT, GAPVD1, GAS7, GCK, GDI1, GEM, GK2, GLUD1, GLUD2, GPD1, GPD1L, GPI, GPN2, GRID2IP, GRTP1,
GSK3A, GSK3B, GUCA1A, GUCA1B, GUCA1C, H1-7, H6PD, HACE1, HCK, HDAC1, HDAC10, HDAC11, HDAC2, HDAC3, HDAC4, HDAC5, HDAC6, HDAC7, HDAC8, HDAC9, HERC2, HIP1, HIP1R, HK1, HK2,
HKDC1, HNRNPA0, HNRNPA1, HNRNPA1L2, HNRNPA2B1, HNRNPA3, HNRNPAB, HNRNPC, HNRNPCL1, HNRNPCL2, HNRNPD, HNRNPDL, HPCA, HPCAL1, HPCAL4, HRAS, HSD17B8, HSF1, HSF2, HSF4, HSFX1, HSFX2, HSP90AA1, HSP90AB1, HSPE1,
HUS1, HUS1B, IGF1R, IKBKB, IKBKE, ILK, ILKAP, IMP4, IMPA1, IMPA2, INSR, INSRR, INVS, IRAK1, IRAK2, IRAK3, IRAK4, ISG15, ITK, JAK1, JAK2, JAK3, JMJD4, KANK1, KANK2,
KANK3, KANK4, KCNIP1, KCNIP2, KCNIP3, KCNIP4, KDM2A, KDM2B, KDM7A, KIDINS220, KIF9, KLHDC1, KLHDC10, KLHDC2, KLHDC9, KLHL10, KRAS, KSR1, KSR2, LAP3, LCK, LGALS4, LIMK1, LIMK2, LONRF2,
LRGUK, LRRC23, LRRC40, LRRC43, LRRC46, LRRC49, LRRC56, LRRC61, LRRC9, LRRCC1, LRRIQ1, LRRIQ3, LRRK1, LRRK2, LTK, LYN, MALRD1, MAMDC4, MAP1LC3A, MAP2K1, MAP2K2, MAP2K3, MAP2K4, MAP2K5, MAP2K6,
MAP2K7, MAP3K1, MAP3K10, MAP3K11, MAP3K14, MAP3K19, MAP3K2, MAP3K20, MAP3K21, MAP3K3, MAP3K7, MAP3K8, MAP3K9, MAP6D1, MAPK1, MAPK10, MAPK11, MAPK12, MAPK13, MAPK14, MAPK15, MAPK3, MAPK4, MAPK6, MAPK7,
MAPK8, MAPK9, MAPKAPK3, MAPRE1, MAPRE2, MAPRE3, MAST1, MATK, MCM2, MCM9, MERTK, MET, MIB1, MIB2, MLKL, MNS1, MOK, MORN3, MOS, MPHOSPH8, MRAS, MRPL44, MST1R, MTOR, MTPN,
MUSK, MYL1, MYL10, MYL11, MYL12A, MYL12B, MYL2, MYL3, MYL4, MYL5, MYL6, MYL6B, MYL7, MYL9, MYLK4, MYO3A, MYO3B, NAP1L1, NAP1L2, NAP1L3, NAP1L4, NAP1L5, NAP1L6P, NAT14, NCALD,
NCS1, NEK1, NEK2, NEK6, NEK7, NFKB1, NFKB2, NFKBIA, NFKBIB, NFKBID, NFKBIE, NFKBIZ, NFYC, NIM1K, NKPD1, NLRP12, NME7, NME8, NRARP, NRAS, NTRK1, NTRK2, NTRK3, NUDT12, NUP37,
OASL, OCM, OCM2, ODAD1, ODF2, OPHN1, OTOA, OXSR1, PAAF1, PACRG, PAK1, PAK2, PAK3, PAK4, PASK, PBK, PCSK4, PCSK9, PDIK1L, PDP1, PDP2, PDPK1, PEBP1, PHF2, PHF8,
PHKG1, PHKG2, PHLPP2, PI4KA, PI4KB, PIDD1, PIK3C2A, PIK3C2B, PIK3C2G, PIK3C3, PIK3CA, PIK3CB, PIK3CD, PIK3CG, PIWIL1, PKDCC, PKM, PKMYT1, PKN1, PKN2, PKN3, PLRG1, PNCK, PNPLA6, PNPLA7,
POC5, POLH, POLI, POT1, POU3F3, PP2D1, PPEF1, PPEF2, PPM1A, PPM1B, PPM1D, PPM1E, PPM1F, PPM1G, PPM1K, PPM1L, PPM1N, PPP1CA, PPP1CB, PPP1CC, PPP1R12A, PPP1R12B, PPP1R12C, PPP1R16A, PPP1R16B,
PPP1R2, PPP1R27, PPP1R7, PPP2CA, PPP2CB, PPP2R2A, PPP2R2B, PPP2R2C, PPP2R2D, PPP2R5A, PPP2R5B, PPP2R5C, PPP2R5D, PPP2R5E, PPP3CA, PPP3CB, PPP3CC, PPP3R1, PPP3R2, PPP4C, PPP5C, PPP5D1P, PPP6C, PPTC7, PRC1,
PRDX1, PRDX2, PRDX3, PRDX4, PRKAB1, PRKAB2, PRKACA, PRKACB, PRKACG, PRKAG1, PRKAG2, PRKAG3, PRKAR1A, PRKAR1B, PRKAR2A, PRKAR2B, PRKCD, PRKCE, PRKCH, PRKCI, PRKCQ, PRKCZ, PRKDC, PRKG1, PRKG2,
PRKN, PRKX, PRM2, PRP4K, PSKH1, PSKH2, PSMA7, PSMA8, PSMD10, PSME4, PTEN, PTK6, PTK7, PTPDC1, PTPRD, PVALB, PXT1, RAB11A, RAB11B, RAB12, RAB14, RAB25, RAB2A, RAB2B, RAB39A,
RAB39B, RAB3IL1, RAB3IP, RAB42, RAB4A, RAB4B, RABEPK, RABGEF1, RABL2A, RABL2B, RAC1, RAC2, RAC3, RACK1, RAD1, RAD17, RAD21, RAD21L1, RAD23A, RAD23B, RAD9A, RAD9B, RAF1, RAI14, RALA,
RALB, RALY, RALYL, RAP1A, RAP1B, RAP2A, RAP2B, RAP2C, RASD1, RASD2, RASL10A, RASL10B, RASL11A, RASL11B, RASL12, RB1, RBL1, RBM3, RBM34, RCBTB2, RCL1, RCN2, RCVRN, REC8, REM1,
REM2, RERG, RERGL, RFXANK, RHBDL3, RHEB, RHEBL1, RHOA, RHOB, RHOBTB1, RHOBTB2, RHOBTB3, RHOC, RHOD, RHOF, RHOG, RHOH, RHOJ, RHOQ, RHOT1, RHOT2, RHOU, RHOV, RHOXF1, RIPK1,
RIPK2, RIPK3, RIPK4, RIT1, RIT2, RNASEL, RND1, RND2, RND3, RNF20, RNF40, ROCK1, ROCK2, ROPN1L, ROR1, ROR2, ROS1, RPAP3, RPL10A, RPS6KB1, RPS6KB2, RPTOR, RRAD, RRAS, RRAS2,
RRM2, RRM2B, RSPH1, RSPH3, SBDS, SCGN, SEPTIN12, SEPTIN3, SEPTIN4, SEPTIN7, SEPTIN9, SFN, SGK1, SGK2, SGK3, SH3PXD2A, SH3PXD2B, SHANK1, SHANK2, SIPA1L1, SLC16A3, SLC25A18, SLC25A22, SLC25A46, SLC26A8,
SLC2A10, SLC2A12, SLC2A13, SLC2A6, SLC2A8, SLC8B1, SLF1, SLIRP, SMG1, SNCAIP, SNX1, SNX2, SNX30, SNX4, SNX7, SNX8, SOD2, SOX13, SOX5, SOX6, SPA17, SPACA1, SPAG1, SPAG16, SPAG6,
SPATA16, SPATA17, SPATA21, SPO11, SRC, SRMS, SRPK1, SRPK2, SRPK3, SRRT, SRSF10, SRSF12, SRSF3, SSH1, SSH2, SSH3, STK11, STK17A, STK17B, STK24, STK25, STK26, STK3, STK32A, STK32B,
STK32C, STK33, STK35, STK38, STK38L, STK39, STK4, STRADA, STRADB, STXBP1, STXBP2, STXBP3, STYX, STYXL1, STYXL2, SURF6, SYK, TAB1, TANC1, TANC2, TBC1D2, TBC1D2B, TBC1D30, TBK1, TBPL1,
TCEA3, TDRD6, TEC, TEKT1, TEKT2, TEKT3, TEKT4, TEKT5, TEN1-CDK3, TENT4B, TESC, TESK1, TESK2, TFG, TGFBR1, TGFBR2, TLL1, TNFAIP2, TNKS, TNKS2, TNNC1, TNNC2, TNNI3K, TNP1, TNS1,
TNS2, TNS3, TNS4, TONSL, TPTE, TPTE2, TRA2A, TRA2B, TREH, TRIM23, TRIM36, TRIM52, TRIP12, TRNAU1AP, TRPA1, TRRAP, TSKS, TSPAN8, TSSK4, TTC28, TTLL4, TUBA1A, TUBA1B, TUBA1C, TUBA3C,
TUBA3D, TUBA3E, TUBA4A, TUBA8, TUBAL3, TUBB1, TUBB2B, TUBB4A, TUBB4B, TUBB6, TUBB8, TUBG1, TXK, TXN, TXN2, TXNIP, TXNRD1, TYK2, TYRO3, UACA, UBASH3A, UBASH3B, UBB, UBBP4, UBC,
UBD, UBE2G1, UBL4A, UBL4B, UBQLNL, UBR4, ULK1, ULK2, ULK3, UPF1, USH1G, USP32, USP6, VAC14, VDAC3, VPS39, VSNL1, WDR13, WDR27, WDR31, WDR38, WDR45, WDR45B, WDR49, WDR5,
WDR59, WDR5B, WDR88, WDR90, WEE1, WEE2, WSB1, WSB2, XRCC6, XRN1, YES1, YTHDF1, YTHDF2, YTHDF3, YWHAB, YWHAE, YWHAG, YWHAH, YWHAQ, YWHAZ, ZAN, ZAP70, ZC3H15, ZCRB1, ZFAND4,
ZP1, ZPBP, ZPBP2

Kinase: TSSK2 (testis specific serine kinase 2)
